# pm8

Organism: Caenorhabditis elegans
Source: WormBase anatomy annotations

eighth pharyngeal muscle cell layer (single cell)

Genes expressed here (28):
- ooc-5 (Torsin-like protein): WBPaper00044287
- inx-20 (Innexin): WBPaper00034741 | enriched, WBPaper00061340
- ref-1 (Regulator of fusion ref-1): WBPaper00031696 | enriched, WBPaper00061340
- sap-49 (Splicing factor 3B subunit 4): WBPaper00003326
- W08E12.4 (CC domain-containing protein): WBPaper00055676
- unc-32 (V-type proton ATPase 116 kDa subunit a 1): WBPaper00002318 | enriched, WBPaper00061340
- aff-1 (Cell fusion protein aff-1): WBPaper00031696 | enriched, WBPaper00061340
- pnc-1 (nicotinamidase): WBPaper00045161
- lam-3 (Laminin subunit alpha lam-3): WBPaper00006014
- inx-2 (Innexin-2): WBPaper00034741 | enriched, WBPaper00065841
- cdh-4 (Cadherin-4): WBPaper00027104
- ceh-24 (Homeobox protein ceh-24): WBPaper00003015; WBPaper00050847
- unc-129 (BMP-like protein unc-129): WBPaper00003139
- K05B2.2 (RAB6-interacting golgin;Ras-associating domain-containing protein): WBPaper00044287
- inx-3 (Innexin-3): WBPaper00034741 | enriched, WBPaper00061340; WBPaper00065841
- gly-11 (Putative polypeptide N-acetylgalactosaminyltransferase 11): WBPaper00044287
- inx-11 (Innexin;Innexin-11): WBPaper00034741 | enriched, WBPaper00061340
- myrf-1 (Myelin regulatory factor homolog 1, N-terminal): WBPaper00040293
- pax-1 (Paired box protein 1 homolog): WBPaper00037040; WBPaper00044190
- pezo-1 (Piezo-type mechanosensitive ion channel component 1): WBPaper00062438
- tbx-2 (T-box protein 2): WBPaper00028546
- idpp-12 (Intrinsically Disordered Protein, expressed in Pharynx): WBPaper00055676
- gly-2 (Alpha-1,6-mannosylglycoprotein 6-beta-N-acetylglucosaminyltransferase): WBPaper00005377 | enriched, WBPaper00061340
- lev-11 (Levamisole resistant protein 11;Tropomyosin;Tropomyosin isoforms a/b/d/f;Tropomyosin isoforms c/e): WBPaper00004944
- rga-3 (Rho-GAP domain-containing protein): WBPaper00005281
- let-60 (Ras protein let-60): WBPaper00003049
- hmgr-1 (3-hydroxy-3-methylglutaryl coenzyme A reductase): WBPaper00045369
- cbs-1 (Cystathionine beta-synthase cbs-1): WBPaper00040626

Genes expressed here: WBPaper00034741 (5):
eat-5, inx-10, inx-7, inx-8, inx-9

Genes expressed here: enriched, WBPaper00061340 (286):
npr-17, C23H3.9, F46F5.16, F45D11.5, C14B9.2, cdh-9, nssp-72, Y57G11B.2, nyn-1, K10D3.4, cky-1, F56D2.3, ztf-14, bicd-1, cal-3, ceh-27, tns-1, F58D5.2, rilp-1, gpla-1, F30H5.3, F28F5.4, pugs-6, tbx-37, ZC116.1,
C54E4.4, F25F8.1, enpl-1, F52E4.5, phg-1, dylt-3, ltd-1, C11E4.6, srsx-17, nhr-133, F46F5.15, C14C6.5, feh-1, famk-1, nhr-56, gcy-13, frm-2, tth-1, gtnt-50, srj-9, C47D12.4, F07C3.9, lin-24, M60.6, htrl-1,
D1022.3, lgc-11, F23H12.3, F02C12.1, hrde-1, lron-2, chl-1, ugt-2, lury-1, ZK836.3, decr-1.2, atgp-1, Y43F11A.1, K02E10.6, F53B3.3, hgap-2, cdh-5, W04E12.9, rsf-1, W08E12.9, W05B2.2, T09B4.4, Y47G6A.19, F01F1.15, K04G2.12,
Y65A5A.1, Y20C6A.4, T12G3.4, unc-52, T05E12.9, tat-2, ZK177.11, mua-6, F14F3.4, tpst-2, vacl-14, spin-2, T19H12.6, unc-43, F47B8.2, R05D7.3, DH11.5, itm-2, trak-1, F26F12.4, ttr-54, spp-16, K07A3.3, R09E10.5, C44C10.9,
T05C12.4, sre-31, agr-1, let-522, T12E12.6, peb-1, F14D7.8, hum-2, glb-10, Y50E8A.12, spp-7, tsp-16, crp-1, asd-2, F26F2.8, Y47G6A.32, T24F1.7, pgp-14, C06E4.2, gck-1, W09D6.5, Y59C2A.2, F57B1.6, F53A2.1, set-21,
pes-10, Y34B4A.4, pqn-73, Y37D8A.16, F11E6.8, K08C7.1, R10D12.10, ergi-1, prmn-1, dmd-4, fbxb-36, gly-3, egg-3, nhr-15, tsg-101, C53D6.8, C45B11.6, ceh-89, srsx-27, rtkn-1, ZK262.2, npr-41, pqn-13, lrpc-1, bca-1,
ugt-57, nkcc-1, sym-2, hlb-1, cka-2, cec-10, grd-7, nssp-44, T23G5.2, ZK863.8, T27A3.5, cey-2, dhcr-24, T28D6.4, mlcd-1, eat-20, zfh-2, chts-1, mam-1, F49C12.3, nmgp-1, D2005.6, hyl-1, uba-5, R08C7.12,
mtq-2, lhfp-4, ptrn-1, plx-2, C05A9.2, glb-29, sptl-2, F10G8.8, ints-8, mkk-4, lgc-27, ZK813.6, fat-6, nssp-17, W05F2.8, puf-5, F28F9.3, tra-3, tat-4, slc-17.3, ZK622.4, ZC504.1, Y57E12AR.1, R107.2, F57F4.2,
fbxb-46, ctg-2, F54E2.2, F28B4.4, Y65B4A.9, cest-9.2, ZK899.2, T23G5.3, C10B5.3, C50B8.4, pdi-6, his-40, Y18H1A.9, eng-1, nssp-53, F26E4.7, Y38C1AA.1, miro-1, lgc-5, K11H12.5, ncx-2, flcn-1, F55D12.5, gmeb-2, F58E6.11,
W10C8.4, egl-19, sssh-1, kin-36, marc-3, chtl-1, F47G9.4, plc-3, K02E10.5, F43G6.16, lag-1, ajm-1, oig-3, ceh-60, T24E12.13, gar-3, Y50E8A.5, nspg-4, fbxb-22, F25B5.6, T21D12.7, ZC455.1, lmn-1, F13C5.5, T23E7.2,
ncam-1, C15H11.11, plpr-1, npr-10, bli-4, R02F11.1, mif-1, skr-14, Y53F4B.1, dnj-27, C32D5.7, cest-17, Y66H1A.8, R09A8.5, Y61A9LA.7, F54D5.15, fipr-8, F35G2.1, F52G3.5, irx-1, W03F8.6, F35C11.7, srv-7, gly-5, lron-6,
Y18H1A.11, cip-2A, pqn-89, F55G1.1, glp-1, F56C9.8, sdz-30, lron-8, lgc-35, npr-29, slc-9B.1

Genes expressed here: enriched, WBPaper00061340; WBPaper00065841 (7):
- elf-1 (ETS domain-containing protein)
- T25D10.4 (uncharacterized protein)
- EEED8.2 (lipocalin/fatty-acid binding family protein)
- igcm-3 (Ig-like domain-containing protein)
- C23H4.6 (AAA_23 domain-containing protein;RecF/RecN/SMC N-terminal domain-containing protein)
- chtb-1 (Chitin binding domain (ChtBD2) containing chtb-1)
- meic-1 (Gamma-tubulin complex component)

Genes expressed here: enriched, WBPaper00065841 (191):
aly-1, ani-1, atf-2, atz-1, B0205.14, B0284.3, B0391.10, bub-1, byn-1, C01G6.3, C06E1.1, C06E7.4, C08F1.10, C08F1.11, C16A11.4, C17F4.2, C27C7.1, C29F9.6, C33D9.13, C35E7.5, C38D9.2, C39B5.2, C50B6.9, C56A3.10, cav-1,
cdh-3, cdl-1, cec-8, ceh-86, ceh-99, cki-1, clec-266, cri-3, crn-4, cutl-25, cutl-8, cyd-1, cyk-4, D1081.6, dbd-1, dbd-12, ddx-23, die-1, dohh-1, dpy-17, duxl-1, EEED8.15, efl-3, egl-1, egl-46,
enu-3.2, F07E5.5, F07H5.13, F08G2.5, F14D2.5, F15D4.5, F19B10.10, F19B10.13, F21D9.6, F22E5.6, F26F4.8, F33E2.5, F35D2.3, F40F12.9, F40G9.15, F40G9.5, F40G9.6, F40H6.6, F48E3.9, F52D2.14, F53A2.9, F53F4.11, F54F7.6, F59B2.8, F59C12.4,
fbn-1, fbxa-114, fbxa-115, fbxa-153, fbxa-83, fbxa-98, fbxb-101, fbxb-66, fbxb-93, fbxc-39, fbxc-40, fbxc-51, fbxc-52, fbxc-58, fbxc-6, fbxo-11.2, gei-14, gldi-1, glh-1, grdn-1, H16D19.5, ham-1, hbl-1, herd-1, hil-7,
his-25, his-32, hlh-14, hlh-2, hlh-4, icp-1, jmjd-3.1, K01A2.4, K02E7.5, K02E7.6, K02G10.15, klp-19, lars-1, lin-12, lin-42, linc-16, linc-29, linc-6, lpd-6, lpd-7, M01G12.9, mcm-5, mes-4, mex-3, nol-58,
nucl-1, pgp-8, pot-1, ppm-1.G, ptr-10, R03H10.6, ran-2, rom-1, rpb-12, rpb-2, rrsr-1, sdz-35, sem-2, set-19, set-2, set-5, set-9, sex-1, smc-4, smc-5, smc-6, spd-5, spig-12, ssb-1, sto-1,
T02G6.10, T05H10.4, T07F10.5, T07G12.8, T09B4.5, T11B7.2, T16G12.3, T16G12.4, T24C4.2, T26C12.3, T26G10.7, T27E7.10, tcl-2, thk-1, ttr-50, vrk-1, W04A8.4, warf-1, wrt-10, Y105C5A.14, Y105C5B.20, Y17D7C.6, Y37B11A.3, Y38H6C.15, Y38H6C.16,
Y46G5A.7, Y46G5A.8, Y46H3C.5, Y46H3C.7, Y47D3A.1, Y48G10A.2, Y53G8AL.1, Y71A12B.12, Y82E9BR.17, ZC21.10, zip-8, ZK1225.7, ZK177.9, ZK512.1, ZK688.9, ZK930.6

Identifier: WBbt:0004302
Parent terms: is a pharyngeal muscle cell; part of terminal bulb
